Organism: Saccharomyces cerevisiae S288C
Source: Gene Ontology annotations
Aspect: molecular function
Evidence codes: IDA direct assay

Genes annotated directly (1):
- MID1 (Mid1p): enables, IDA PMID:10436155

GO term: stretch-activated, monoatomic cation-selective, calcium channel activity
Enables the transmembrane transfer of a calcium ion by a channel that opens in response to a mechanical stress in the form of stretching.
Identifier: GO:0015275
Parent terms: is a calcium channel activity; is a mechanosensitive monoatomic cation channel activity
